Relations of Homo sapiens SLC30A10 in curated interaction databases, through Pathway Commons

SLC30A10 interacts with SLC30A2 (IntAct/BioGRID) [PMID 26728129]; SLC30A3 (IntAct/BioGRID) [PMID 26728129]; SLC30A4 (IntAct/BioGRID) [PMID 26728129]; SYP (BioGRID) [PMID 26728129]; TFRC (IntAct/BioGRID) [PMID 26728129].